Purpura, Schoenlein-Henoch
Homo sapiens, Harmonizome dataset CTD Gene-Disease Associations

Link: http://ctdbase.org/detail.go?type=disease&acc=MESH:D011695
Set type: disease
Association: gene-disease associations by manual literature curation
Measurement: association by literature curation

Genes (22):
PLAU C3 CYP3A4 IL1A BAX REN VEGFA SLC22A7 SLC22A1 CXCL8 SELP CYP2C9 CAT NOS2 STAT6 EGR1 GFAP BCL2 ABCC4 EDN1 MPO IL1B
